high-density lipoprotein particle assembly
Homo sapiens, Gene Ontology annotations

The non-covalent aggregation and arrangement of proteins and lipids to form a high-density lipoprotein particle.

Identifier: GO:0034380
Synonyms: HDL assembly
Parent terms: is a plasma lipoprotein particle assembly
Aspect: biological process
Evidence codes: IBA biological aspect of ancestor; IDA direct assay; IEA electronic annotation; IMP mutant phenotype; ISS sequence or structural similarity; TAS traceable author statement

Genes annotated directly (6):
- ABCA1 (ATP binding cassette subfamily A member 1): involved in, IMP PMID:10431236; IMP PMID:14754908; IMP PMID:17305370
- ABCA7 (ATP binding cassette subfamily A member 7): involved in, IDA PMID:14570867
- APOA1 (apolipoprotein A1): involved in, IDA PMID:190223
- APOA2 (apolipoprotein A2): involved in, IDA PMID:218942
- APOE (apolipoprotein E): involved in, IDA PMID:14754908; IDA PMID:17305370
- APOM (apolipoprotein M): involved in, IBA; IEA; ISS PMID:15793583

Genes annotated directly: involved in, TAS (4):
- PRKACB (protein kinase cAMP-activated catalytic subunit beta)
- PRKACA (protein kinase cAMP-activated catalytic subunit alpha)
- PRKACG (protein kinase cAMP-activated catalytic subunit gamma)
- ZDHHC8 (zDHHC palmitoyltransferase 8)
